negative regulation of type B pancreatic cell apoptotic process
Homo sapiens, Gene Ontology annotations

Any process that stops, prevents or reduces the frequency, rate or extent of type B pancreatic cell apoptotic process.

Identifier: GO:2000675
Synonyms: negative regulation of pancreatic B cell apoptosis; negative regulation of pancreatic beta cell apoptosis
Parent terms: is a negative regulation of epithelial cell apoptotic process; is a regulation of type B pancreatic cell apoptotic process
Regulates: negatively regulates type B pancreatic cell apoptotic process
Aspect: biological process
Evidence codes: IDA direct assay; IEA electronic annotation; IMP mutant phenotype; ISS sequence or structural similarity

Genes annotated directly (6):
- CARTPT (CART prepropeptide): involved in, IEA
- CAST (calpastatin): involved in, IDA PMID:15044459
- NEUROD1 (neuronal differentiation 1): involved in, IEA; ISS PMID:9308961
- SRSF6 (serine and arginine rich splicing factor 6): involved in, IEA
- TCF7L2 (transcription factor 7 like 2): involved in, ISS
- WFS1 (wolframin ER transmembrane glycoprotein): involved in, IMP PMID:16087305; IEA
